Organism: Homo sapiens
Source: Harmonizome dataset DGIdb Drug Targets 2026
Set type: drug
Association: protein-drug associations by data aggregation and curation
Measurement: association by data aggregation

Genes (23):
KCNK4, SLC7A11, KCNK2, KCNN3, KCNN4, KCNN1, SCN11A, TRPC5, SCN5A, SCN7A, SCN3A, SCN2A, SCN4A, SCN8A, SCN1A, SCN10A, SCN9A, TARDBP, NPC1, RAB9A, KCNH2, CYP1A2, CYP3A4

Set: RILUZOLE
Link: https://dgidb.org/results?searchType=drug&searchTerms=RILUZOLE
